Tryptophan 2,3-dioxygenase (TDO)
Therapeutic Target Database, clinical trial target

Gene: TDO2
Synonyms: Tryptophanase; Tryptophan pyrrolase; Tryptophan oxygenase; Tryptamin 2,3-dioxygenase; TRPO; TO
Class: Oxygenase
EC number: EC 1.13.11.11
Function: Catalyzes the oxidative cleavage of the indole moiety. Heme-dependent dioxygenase that catalyzes the oxidative cleavage of the L-tryptophan (L-Trp) pyrrole ring and converts L-tryptophan to N-formyl-L-kynurenine.

Drugs by highest clinical status
Phase 1: DN1406131; HTI-1090
Patented: 2,3-diamino-benzo[b]thiophene derivative 3 (inhibitor); PMID29473428-Compound-76 (inhibitor); Indazole derivative 3; 2,3-diamino-benzo[b]thiophene derivative 4 (inhibitor); PMID27172114-Compound-30 (inhibitor); 2,3-diamino-benzo[b]thiophene derivative 2 (inhibitor); 2,3-diamino-benzo[b]thiophene derivative 8 (inhibitor); 2,3-diamino-benzo[b]thiophene derivative 7 (inhibitor); 2,3-diamino-benzo[b]thiophene derivative 6 (inhibitor); 2,3-diamino-benzo[b]thiophene derivative 5 (inhibitor); 2,3-diamino-benzo[b]thiophene derivative 1 (inhibitor)
Preclinical: 680C91; 4-(4-fluoropyrazol-1-yl)-1,2-oxazol-5-amine; LM10; RG70099; EPL-1410
